ZNF14 (zinc finger protein 14)
Homo sapiens, ChEA3 tissue library, liver

Content: genes co-expressed with the factor in samples of this tissue

Co-expressed genes (300):
HSF2 ZFP82 ZNF286A ZNF28 FAR1 ZNF607 ZNF677 ZNF701 ZNF714 ZSCAN12 METTL9 CDK7 ZNF431 MAP3K7 NSMAF ZNF93 ZNF880 ARL6IP6 ZNF468 GUSBP5 ANKMY2 ACTR8 IQCB1 MTMR2 ZNF649
IST1 CASP3 ZNF614 ZNF486 GNPDA2 DPF2 MATR3 MTF2 ZCCHC4 HDAC2 SMARCA5 PAPSS1 SLC39A10 SMARCAD1 ZNF737 ZNF134 MED17 ZNF625 RAVER2 YWHAZ NEDD1 VPS35 POLR2B STK26 DNM1L
CHST10 PCYOX1L SINHCAF G3BP2 RCN2 PRPF40A HMGN1 ZNF430 ZNF518B ZUP1 ZNF43 IGF2BP3 ZNF549 ZNF816 ZNF738 HNRNPLL DDHD2 SP3 HNRNPC ZNF85 RNF34 CAPZA1 ZNF256 MAPRE1 ZNF702P
FOCAD ZRANB3 STARD3NL SLC7A6OS KIFBP KATNA1 MACIR SPART ZIK1 MEX3C C10orf88 SGTB BUB3 UBA2 RPL7AP10 RP11-382A20.3 SF3B1 GPD2 KDM5B ZNF551 CCDC43 ZNF432 MTA3 CTBP2 ZNF615
ZNF626 AC074141.1 MFAP1 HMGN4 RNF6 ZNF530 ANKRD27 KDM1A RFX3 ZNF836 RPGRIP1L ZNF792 GNAI3 UBE2Q2 RBM11 SLC25A36 LCA5 NUP93 PPP1CC IFT52 DCAF16 ZNF260 TSPYL3 RBBP4 SUV39H2
SLC44A2 RAD54B CAPRIN1 CLHC1 POLR2M PSPC1 ZNF426 ZNF229 ZNF724 TMEM165 NCBP2 FAM217B DUSP11 GTF2E1 ZNF610 ZSCAN25 ZNF391 HNRNPK CEP135 VPS33A NRAS BBS7 DCAF7 SLC25A12 MYLIP
SPTLC1 ZNF600 FIP1L1 EFCAB7 BEX4 C1GALT1 DDX20 KIDINS220 ZNF827 TRPC1 OSBPL8 SNX32 GPX8 ILF2 LRRC1 ATP6V1H ERI1 SLC25A24 GTF3C2 VSTM5 AP3B1 BAG5 FANCB CERS5 STXBP5L
ADAM17 TARS3 ZNF143 ELOVL4 GLMN EIF4G2 MEAK7 GALC WDR82 NUP133 BFAR HYCC1 EXT2 XXYLT1 PPP1R3D SMS TCEAL8 ZNF611 SUSD1 TEX10 ZNF671 MAGED2 ZBTB34 ZNF708 CAND1
LHFPL2 AKAP10 RARS2 VN1R81P SANBR BBX PLEKHA8 BBS12 GPBP1 TMEM87B ZNF766 DDX52 PPP1R12A NECAB1 PLEKHB2 TMEM243 HACD1 HOMER1 TMEM237 ZNF813 SEPTIN2 EXOC1 MTHFD2 WDFY1 ZNF567
SCRN1 MORF4L1 ADD3 POFUT3 ZNF354A HIF1AN ZNF416 CDC23 ASH2L FUT8 ADAM10 ZNF613 SPECC1 PARPBP ZFR ZNF184 CENPL ZNF879 CNOT8 PFDN1 SUPT3H PTPDC1 ZNF317 PTBP3 CDC42
IGF2BP2 SLC9A6 CENPQ TDG MTFR2 ZNF17 ZBED4 ZNF77 AACS DHX32 ZNF678 ZSCAN20 RNF4 THOC2 C4orf46 IGF2BP1 ZNF845 SNRNP40 CDK17 SPMIP5 RGS17 DCTN5 TMSB15B LRRC41 ZWILCH
VRK2 NT5C2 SCAF8 DHX15 MAP9 PRKCI CCDC136 GPD1L ZNF12 BTG3 ZNF681 ZDHHC13 CDYL DPY19L3 TCP1 DBF4 XKR6 STAM CTC-359D24.3 USP39 TIMM22 NAE1 USP32P3 PPP3CA TRAM1L1
